Gene set: self-injurious behavior
Species: Homo sapiens
Database: Harmonizome dataset HPO Gene-Disease Associations
Description: Aggression towards oneself. (Human Phenotype Ontology, HP_0100716)
Link: http://compbio.charite.de/hpoweb/showterm?id=HP:0100716
Set type: phenotype
Association: gene-phenotype associations by mapping disease genes to disease phenotypes
Measurement: association by data aggregation

Genes (42):
PRDM16, ADSL, CCT5, NDP, AP1S2, SKI, CREBBP, NDE1, HDAC4, NGF, FLII, FMR1, INPP5E, UROS, GABRD, SEMA3E, HERC2, MBD5, BCOR, ABCA12, KCNAB2, TMEM231, LORICRIN, GJB2, RPS6KA3,
ZBTB20, MGAT2, OCRL, DHCR7, NTRK1, NIPBL, CHD7, RAI1, SLITRK1, MECP2, NAA10, VPS13A, GATA1, TMCO1, PAH, ALDH5A1, ATRX
